Organism: Homo sapiens
Source: Gene Ontology annotations
Aspect: biological process
Evidence codes: IEA electronic annotation

Genes annotated directly (2):
- HIPK1 (homeodomain interacting protein kinase 1): involved in, IEA
- HIPK2 (homeodomain interacting protein kinase 2): involved in, IEA

GO term: lens induction in camera-type eye
Signaling at short range between the head ectoderm and the optic vesicle that results in the head ectoderm forming a lens.
Identifier: GO:0060235
Parent terms: is a developmental induction; part of lens morphogenesis in camera-type eye
